# Severe Bronchopulmonary Dysplasia

Organism: Homo sapiens
Source: DisGeNET, all sources
Class: Disease or Syndrome

Score below 0.1, mostly text-mined (18):
- CCN2 (cellular communication network factor 2)
- NQO1 (NAD(P)H quinone dehydrogenase 1)
- GDF2 (growth differentiation factor 2)
- HLA-A (major histocompatibility complex, class I, A)
- HLA-DRB1 (major histocompatibility complex, class II, DR beta 1)
- NFE2L2 (NFE2 like bZIP transcription factor 2)
- NFKBIA (NFKB inhibitor alpha)
- SFTPC (surfactant protein C)
- TLR5 (toll like receptor 5)
- TNF (tumor necrosis factor)
- TIRAP (TIR domain containing adaptor protein)
- RBM45 (RNA binding motif protein 45)
- MIR17 (microRNA 17)
- MIR219A1 (microRNA 219a-1)
- MIR29B1 (microRNA 29b-1)
- MIR29B2 (microRNA 29b-2)
- MIR17HG (miR-17-92a-1 cluster host gene)
- MIR876 (microRNA 876)

UMLS: C3274515
